# oxidoreductase activity, acting on paired donors, with oxidation of a pair of donors resulting in the reduction of molecular oxygen to two molecules of water (GO:0016717)

Organism: Homo sapiens
Source: miEAA, GO Annotations indirect mature

microRNAs (162):
hsa-let-7b-5p, hsa-miR-1-3p, hsa-miR-1178-3p, hsa-miR-1199-5p, hsa-miR-122-5p, hsa-miR-1226-3p, hsa-miR-1273h-5p, hsa-miR-129-5p, hsa-miR-1304-3p, hsa-miR-1306-5p, hsa-miR-134-3p, hsa-miR-143-5p, hsa-miR-1470, hsa-miR-149-3p, hsa-miR-155-5p, hsa-miR-1587, hsa-miR-181a-2-3p, hsa-miR-1827, hsa-miR-18a-3p, hsa-miR-1910-3p, hsa-miR-1913, hsa-miR-192-5p, hsa-miR-194-3p, hsa-miR-211-3p, hsa-miR-212-5p,
hsa-miR-215-3p, hsa-miR-215-5p, hsa-miR-216a-5p, hsa-miR-218-5p, hsa-miR-219b-3p, hsa-miR-25-5p, hsa-miR-26b-5p, hsa-miR-298, hsa-miR-302f, hsa-miR-30b-3p, hsa-miR-3127-5p, hsa-miR-3135b, hsa-miR-3160-3p, hsa-miR-3180-5p, hsa-miR-3189-5p, hsa-miR-3192-5p, hsa-miR-3194-3p, hsa-miR-324-3p, hsa-miR-331-3p, hsa-miR-335-5p, hsa-miR-3612, hsa-miR-3619-3p, hsa-miR-3620-5p, hsa-miR-3652, hsa-miR-3657,
hsa-miR-3667-3p, hsa-miR-3672, hsa-miR-3689a-3p, hsa-miR-3689b-3p, hsa-miR-3689c, hsa-miR-3690, hsa-miR-370-3p, hsa-miR-3907, hsa-miR-423-3p, hsa-miR-4252, hsa-miR-4264, hsa-miR-4265, hsa-miR-4270, hsa-miR-4296, hsa-miR-4308, hsa-miR-4318, hsa-miR-4322, hsa-miR-4430, hsa-miR-4441, hsa-miR-4448, hsa-miR-4487, hsa-miR-4492, hsa-miR-4498, hsa-miR-449b-3p, hsa-miR-4524a-3p,
hsa-miR-4535, hsa-miR-455-3p, hsa-miR-4640-3p, hsa-miR-4656, hsa-miR-4667-3p, hsa-miR-4675, hsa-miR-4691-3p, hsa-miR-4691-5p, hsa-miR-4695-3p, hsa-miR-4695-5p, hsa-miR-4707-5p, hsa-miR-4722-5p, hsa-miR-4728-5p, hsa-miR-4733-3p, hsa-miR-4741, hsa-miR-4758-3p, hsa-miR-4768-3p, hsa-miR-4772-3p, hsa-miR-4776-5p, hsa-miR-4778-3p, hsa-miR-4797-3p, hsa-miR-4797-5p, hsa-miR-490-3p, hsa-miR-495-5p, hsa-miR-499b-5p,
hsa-miR-5001-5p, hsa-miR-5007-5p, hsa-miR-500a-3p, hsa-miR-500b-3p, hsa-miR-504-3p, hsa-miR-5187-3p, hsa-miR-520a-5p, hsa-miR-525-5p, hsa-miR-544a, hsa-miR-558, hsa-miR-5587-3p, hsa-miR-5691, hsa-miR-5693, hsa-miR-5694, hsa-miR-5698, hsa-miR-5699-5p, hsa-miR-6165, hsa-miR-642a-5p, hsa-miR-6499-3p, hsa-miR-650, hsa-miR-6505-3p, hsa-miR-6511a-5p, hsa-miR-6516-5p, hsa-miR-658, hsa-miR-660-3p,
hsa-miR-665, hsa-miR-671-3p, hsa-miR-6734-3p, hsa-miR-6736-3p, hsa-miR-6751-3p, hsa-miR-6752-3p, hsa-miR-6754-5p, hsa-miR-6763-3p, hsa-miR-6773-3p, hsa-miR-6779-5p, hsa-miR-6780a-5p, hsa-miR-6785-5p, hsa-miR-6787-3p, hsa-miR-6792-3p, hsa-miR-6793-3p, hsa-miR-6799-5p, hsa-miR-6801-3p, hsa-miR-6805-3p, hsa-miR-6807-5p, hsa-miR-6810-3p, hsa-miR-6829-5p, hsa-miR-6840-3p, hsa-miR-6864-3p, hsa-miR-6875-3p, hsa-miR-6879-3p,
hsa-miR-6883-5p, hsa-miR-6890-3p, hsa-miR-6893-3p, hsa-miR-7106-5p, hsa-miR-711, hsa-miR-762, hsa-miR-7851-3p, hsa-miR-8055, hsa-miR-8057, hsa-miR-8084, hsa-miR-924, hsa-miR-98-5p
